Organism: Gallus gallus
Source: Gene Ontology annotations
Aspect: molecular function
Evidence codes: IBA biological aspect of ancestor

Genes annotated directly (1):
- TBXA2R: enables, IBA

GO term: thromboxane A2 receptor activity
Combining with thromboxane A2 (TXA(2)) and transmitting the signal across the membrane to activate an associated G-protein.
Identifier: GO:0004961
Synonyms: TXA(2) receptor activity; TXA2 receptor activity
Parent terms: is a thromboxane receptor activity
